Cell type: Endothelial cell, Corneal endothelium
Species: Homo sapiens
Database: CellMarker 2.0
Cell Ontology: CL:0000115
Papers: Heterogeneity of human corneal endothelium implicates lncRNA NEAT1 in Fuchs endothelial corneal dystrophy. Molecular therapy. Nucleic acids 2022 (PMID 35141048)
Tissue: Corneal endothelium
Condition: normal

Marker genes (6):
- TJP1 (tight junction protein 1): experiment (PMID 35141048)
- AQP1 (aquaporin 1 (Colton blood group)): experiment (PMID 35141048)
- SLC4A11 (solute carrier family 4 member 11): experiment (PMID 35141048)
- ATP1A1 (ATPase Na+/K+ transporting subunit alpha 1): experiment (PMID 35141048)
- CDH2 (cadherin 2): experiment (PMID 35141048)
- COL8A1 (collagen type VIII alpha 1 chain): experiment (PMID 35141048)
